Organism: Mus musculus
Source: Gene Ontology annotations
Aspect: molecular function
Evidence codes: IEA electronic annotation; ISO sequence orthology; ISS sequence or structural similarity

Genes annotated directly (3):
- Trmt10a (tRNA methyltransferase 10A): enables, IEA; ISS; ISO
- Trmt10b (tRNA methyltransferase 10B): enables, IEA; ISS
- Trmt10c (tRNA methyltransferase 10C, mitochondrial RNase P subunit): enables, IEA; ISS

GO term: tRNA (guanosine(9)-N1)-methyltransferase activity
Catalysis of the reaction: guanosine9 in tRNA + S-adenosyl-L-methionine = H+ + N1-methylguanosine9 in tRNA + S-adenosyl-L-homocysteine.
Identifier: GO:0052905
Synonyms: tRNA (guanine(9)-N(1))-methyltransferase activity; tRNA (guanosine(9)-N(1))-methyltransferase activity; tRNA (guanosine(9)-N1-)-methyltransferase activity
Parent terms: is a tRNA (guanine) methyltransferase activity
